# pigment dispersion syndrome

Organism: Rattus norvegicus
Source: Rat Genome Database disease ontology annotations
Evidence codes: ISS sequence or structural similarity

An eye disease characterized by slit-like depigmented areas of the iris with up to 50% of patients going on to develop glaucoma.

Genes annotated directly (2):
- Col18a1 (collagen type XVIII alpha 1 chain): ISS from MouseDO
- Gpnmb (glycoprotein nmb): ISS from MouseDO

Identifier: DOID:0060680
Synonyms: glaucoma-related pigment dispersion syndrome; GPDS1; PDS; pigment-dispersion type glaucoma
Parent terms: is a open-angle glaucoma; is a syndrome
